developmental dysplasia of the hip
Homo sapiens, GenCC gene-disease validity submissions

Identifier: MONDO:0000158

Genes (1):
- TRIM33 (tripartite motif containing 33): limited (autosomal recessive, Ambry Genetics)
